Organism: Homo sapiens
Source: Enrichr library GeDiPNet 2023
Set type: genes associated with a disease
Resource: http://gedipnet.bicnirrh.res.in/

Genes (111):
FAM161A, PRPF3, RPGR, MAP3K19, FSCN2, LCA5, LRAT, DHX38, SPATA7, IMPDH1, ARL2BP, CRB1, BBS2, PRPF8, IDH3B, HRAS, KLHL7, MZT2A, TULP1, TUB, CFAP418, RP9, MERTK, ANTXR1, PDE6G,
PDE6B, VSX1, PCARE, CDHR1, IFT88, PRCD, DHDDS, NR2E3, CNGB1, ZNF513, IMPG2, PDE6A, FOXE3, RPE65, GUCA1B, OFD1, AIPL1, ROM1, IDH3A, CLRN1, ABCA4, GUCY2D, PRDM5, IFT140, AHI1,
RDH12, CA4, POMGNT1, PRPH2, RP2, FOXO1, KIAA1549, KIZ, CNGA1, ARHGEF18, PROM1, PRPF31, KCNJ13, NEK2, REEP6, SLC7A14, SAG, IQCB1, MIR184, SNRNP200, PRPF6, RPGRIP1, NRL, TOPORS, CRX,
ZNF408, PCYT1A, USH2A, SCAPER, RBP3, RHO, PIEZO2, COL3A1, GDF6, ARL3, RP1, TUBA3D, UBXN4, CEP290, BEST1, EYS, RD3, RGR, AGBL5, RLBP1, LMX1B, MAK, NMNAT1, ARL6, USP45,
IFT172, PLOD1, ZNF469, SEMA4A, FNDC3B, SLC2A10, PRPF4, CERKL, HGSNAT, AHR, TTC8

Gene set: Keratoconus
